NFATC3 (nuclear factor of activated T cells 3)
Homo sapiens, ChEA3 tissue library, brain

Content: genes co-expressed with the factor in samples of this tissue

Co-expressed genes (300):
RFC4, RP11-955H22.2, IGKJ2, RP11-481L19.3, ANTXRLP1, CYP4A26P, FGF7P2, ADAM6, IGKV2D-38, HSPA8P13, TRMT112P5, GS1-383H3.6, MOXD2P, GS1-600G8.4, MRPL42P4, CTD-2014N11.2, ESRP2, AP005242.1, DEFB131A, CCDC179, MTCYBP11, PGBD4P8, REXO1L8P, OR3A5P, RP11-560L11.1,
OR1D3P, RP11-136I13.2, KRT18P44, RP1-172H20.4, RP11-192I24.1, CSPG4P13, RP11-131M6.1, IL31, RP11-368M16.7, CTC-250P20.1, C3orf85, SAA2-SAA4, CTB-180A7.8, AC006483.5, RP11-629P16.1, UGT2A3, DHX33, FAM25A, LGALS9DP, RP11-351O2.2, RP11-98F19.1, CRNN, FGFR1OP2P1, RP11-513O17.1, RP5-944M2.4,
OR3A3, KNTC1, RNASE3, FAM25C, CTD-2547E10.6, OR4A40P, NF1P2, RP11-100G15.10, RPSAP35, PSME1, RP11-403I13.9, GARIN3, IFITM4P, UGT2B17, AC055876.1, BRWD1P2, RP11-322N21.2, MBL3P, DUXAP8, LILRP2, TRGV1, IGHG4, SMARCC1, NOS2P4, OOSP1,
RP11-402G3.3, RP11-403I13.4, RP1-73A14.1, VENTXP7, SNRPD1, CTC-457E21.10, RP11-382B18.5, RP11-440I14.4, IGHE, PCNA, TP53TG3GP, IGKJ4, RAN, AC008694.3, LILRA3, RBMY2EP, SERPINA15P, RP11-167N4.4, ADIPOR1P2, RP11-588H23.5, RETNLB, RBMY2BP, RP11-215A19.2, OR6M3P, AC096579.13,
OR56A7P, LA16C-4G1.4, KRT89P, XXBAC-BPG181B23.6, RP11-294C11.1, SNRPG, RP13-644M16.4, CEACAM20, AC007389.1, RP11-589B3.7, RP11-506K19.1, DEK, CKS1B, RP11-605P22.1, RP11-179A10.3, VN1R34P, OR5D3, CTD-2557P19.4, NASP, RP11-144A16.5, RP11-672F9.1, GLUD1P6, AZIN1, CLDN34, OR6E1P,
RANBP1, DUXAP4, ALPI, OR5D15P, OR11H5P, AF011889.5, RP11-73E17.3, RP11-885B4.2, PRSS3P3, CXorf51A, FAM166AP7, RP11-72I2.1, RP4-710L4.2, CCT5, RP11-388E23.3, DPPA2P3, CD177P1, AC171558.2, RP11-132M7.2, TRBV27, OR5B15P, POTEB2, OR4B2P, IGKJ5, UHRF1,
ZNF705CP, IGF2BP1, CHMP1AP1, AC027682.1, IGHG2, CTD-2007N20.1, OR5J2, RP1-154J13.3, DNASE1, RP11-26H16.4, RP11-496I2.5, CYP4A27P, SPRR2A, RP11-20P5.2, RBMY2AP, RBMY2CP, RBMY2DP, RP11-476J6.1, TRMT112, LL0XNC01-138C3.2, ST3GAL1P1, GPR15LG, TRAJ53, RP11-529I21.2, OR5H2,
TCF7L1, TRAJ41, IGHJ2, IGKV2-26, LA16C-60H5.7, OR5H4P, RP11-290L1.6, ENPP7P3, RP11-32B5.2, TMEM97, SRSF7, RPL5, CTD-2285G11.1, SMPD4P2, AC136616.2, ODC1, EEF1B2, C9orf78, AC068831.12, DEFA10P, RP11-338I24.1, IGHV3-72, AC087499.9, SPINK7, GKN3P,
OR2A5, IGKV1D-42, RP1-107N3.2, NOP56, RP11-272M24.2, AC062016.3, VN1R25P, AC016991.1, NHERF4, IGHV3OR15-7, RANP9, RP11-1057N3.2, OR4A12P, TRAV12-2, GU182352.1, RP1-276J11.3, RP11-193H5.9, AC006328.9, RP11-37O16.8, IGHV3OR16-11, MMP12, MCM4, IGKV1D-37, SOCS2P2, TRAJ34,
RP6-14C6.3, RP11-512N21.1, IGLJ1, IGHJ3, SERF1AP1, FAM166AP6, MTCO3P1, OR9K2, OR5AP1P, SNX18P26, RPL36A, RP11-382A18.3, RP11-56L13.4, TSSK1B, SLC2AXP1, RP11-567B20.1, RP11-196G18.1, RP11-69H7.2, TMEM258, RP11-32B5.5, NME1P1, BUB1P1, RPL12P46, AC016694.2, RP11-432M8.20,
TRAJ11, RP11-374I15.1, KIR2DS5, ZNF90, DEFT1P, AC004062.2, AC013403.13, RP4-663N10.3, OR1M4P, RP11-284L19.1, RP11-554D15.2, RP11-138A23.1, DEFA9P, RPL36P1, RP11-1H8.6, RP11-583F24.6, MTCYBP9, FAM166AP3, RP11-244C20.2, RP11-505K1.1, CTA-369K23.1, PPP1R26P5, DEFB128, RP11-248E9.1, RP11-397K18.1,
KRTAP9-4, CYCSP30, YAP1P2, OR10P1, RP5-905H7.4, RP11-80N2.2, RP11-541G7.4, SNRPGP16, RP11-321E2.12, OR4A4P, AC006499.7, DEFB106A, MTND6P20, TRAJ56, CTC-788C1.2, KRTAP9-7, OR4K13, MTCYBP10, AL353997.11, KRTAP4-2, OR6C69P, FCF1P9, OR7G2, RP11-710N8.3, RP11-435I3.1
